# isoprenylcysteine

Organism: Homo sapiens
Source: Harmonizome dataset GeneRIF Biological Term Annotations
Set type: biological term
Association: gene-biological term associations from literature-supported statements describing functions of genes
Measurement: association by literature curation

Genes (8):
- GDI1 (GDP dissociation inhibitor 1)
- BRAF (B-Raf proto-oncogene, serine/threonine kinase)
- RHOA (ras homolog family member A)
- ICMT (isoprenylcysteine carboxyl methyltransferase)
- RAC1 (Rac family small GTPase 1)
- VCAM1 (vascular cell adhesion molecule 1)
- TNF (tumor necrosis factor)
- KRAS (KRas proto-oncogene, GTPase)
